# negative regulation of sequence-specific dna binding transcription factor activity

Organism: Homo sapiens
Source: Harmonizome dataset GO Biological Process Annotations
Set type: biological process
Association: gene-biological process associations from curated gene annotations
Measurement: association by literature curation

Any process that stops, prevents, or reduces the frequency, rate or extent of the activity of a transcription factor, any factor involved in the initiation or regulation of transcription. (Gene Ontology, GO_0043433)

Genes (123):
- PYDC1 (pyrin domain containing 1)
- DAP (death associated protein)
- DDIT3 (DNA damage inducible transcript 3)
- PEX14 (peroxisomal biogenesis factor 14)
- ITCH (itchy E3 ubiquitin protein ligase)
- SUFU (SUFU negative regulator of hedgehog signaling)
- GLIS2 (GLIS family zinc finger 2)
- CMKLR1 (chemerin chemokine-like receptor 1)
- PYCARD (PYD and CARD domain containing)
- COMMD6 (COMM domain containing 6)
- TCF7L2 (transcription factor 7 like 2)
- TRIB1 (tribbles pseudokinase 1)
- CEBPG (CCAAT enhancer binding protein gamma)
- KAT6A (lysine acetyltransferase 6A)
- MAP3K10 (mitogen-activated protein kinase kinase kinase 10)
- PKHD1 (PKHD1 ciliary IPT domain containing fibrocystin/polyductin)
- OTULIN (OTU deubiquitinase with linear linkage specificity)
- ID1 (inhibitor of DNA binding 1)
- BHLHE40 (basic helix-loop-helix family member e40)
- CDK5RAP3 (CDK5 regulatory subunit associated protein 3)
- ESR1 (estrogen receptor 1)
- HDAC4 (histone deacetylase 4)
- NFKBIA (NFKB inhibitor alpha)
- XCL1 (X-C motif chemokine ligand 1)
- HMOX1 (heme oxygenase 1)
- UFL1 (UFM1 specific ligase 1)
- PROX1 (prospero homeobox 1)
- FOXP3 (forkhead box P3)
- SIGIRR (single Ig and TIR domain containing)
- CYP1B1 (cytochrome P450 family 1 subfamily B member 1)
- NOD2 (nucleotide binding oligomerization domain containing 2)
- USP7 (ubiquitin specific peptidase 7)
- ID2 (inhibitor of DNA binding 2)
- HEYL (hes related family bHLH transcription factor with YRPW motif like)
- NLRC3 (NLR family CARD domain containing 3)
- SETD6 (SET domain containing 6, protein lysine methyltransferase)
- GAS6 (growth arrest specific 6)
- FOXJ1 (forkhead box J1)
- CHP1 (calcineurin like EF-hand protein 1)
- NFKBIL1 (NFKB inhibitor like 1)
- ID3 (inhibitor of DNA binding 3)
- BMP7 (bone morphogenetic protein 7)
- MAD2L2 (mitotic arrest deficient 2 like 2)
- SP100 (SP100 nuclear body protein)
- PTHLH (parathyroid hormone like hormone)
- PELI1 (pellino E3 ubiquitin protein ligase 1)
- PSMD10 (proteasome 26S subunit, non-ATPase 10)
- CACTIN (cactin, spliceosome C complex subunit)
- TNFRSF4 (TNF receptor superfamily member 4)
- SFRP4 (secreted frizzled related protein 4)
- MEN1 (menin 1)
- SIRT1 (sirtuin 1)
- PLA2G10 (phospholipase A2 group X)
- COMMD1 (copper metabolism domain containing 1)
- COMMD7 (COMM domain containing 7)
- PRMT2 (protein arginine methyltransferase 2)
- GFI1 (growth factor independent 1 transcriptional repressor)
- BRMS1 (BRMS1 transcriptional repressor and anoikis regulator)
- WFS1 (wolframin ER transmembrane glycoprotein)
- ARRB1 (arrestin beta 1)
- FOXA2 (forkhead box A2)
- RBCK1 (RANBP2-type and C3HC4-type zinc finger containing 1)
- TRIM40 (tripartite motif containing 40)
- MAP2K5 (mitogen-activated protein kinase kinase 5)
- HDAC2 (histone deacetylase 2)
- CYLD (CYLD lysine 63 deubiquitinase)
- NR0B1 (nuclear receptor subfamily 0 group B member 1)
- NR0B2 (nuclear receptor subfamily 0 group B member 2)
- ANXA4 (annexin A4)
- TUT4 (terminal uridylyl transferase 4)
- HAND2 (heart and neural crest derivatives expressed 2)
- IGF1R (insulin like growth factor 1 receptor)
- PTCH1 (patched 1)
- RB1 (RB transcriptional corepressor 1)
- TAX1BP1 (Tax1 binding protein 1)
- TLR9 (toll like receptor 9)
- TCEAL7 (transcription elongation factor A like 7)
- NLRP12 (NLR family pyrin domain containing 12)
- SMAD7 (SMAD family member 7)
- FOXS1 (forkhead box S1)
- AIM2 (absent in melanoma 2)
- KDM1A (lysine demethylase 1A)
- ZC3H12A (zinc finger CCCH-type containing 12A)
- SUMO1 (small ubiquitin like modifier 1)
- WWP2 (WW domain containing E3 ubiquitin protein ligase 2)
- FOXH1 (forkhead box H1)
- TNFSF4 (TNF superfamily member 4)
- NLRP3 (NLR family pyrin domain containing 3)
- RLIM (ring finger protein, LIM domain interacting)
- HAND1 (heart and neural crest derivatives expressed 1)
- FLNA (filamin A)
- KLF4 (KLF transcription factor 4)
- TRIM21 (tripartite motif containing 21)
- CTNNBIP1 (catenin beta interacting protein 1)
- PRNP (prion protein (Kanno blood group))
- ZNF431 (zinc finger protein 431)
- IRAK3 (interleukin 1 receptor associated kinase 3)
- DAB2IP (DAB2 interacting protein)
- TWIST1 (twist family bHLH transcription factor 1)
- IRAK2 (interleukin 1 receptor associated kinase 2)
- TNFAIP3 (TNF alpha induced protein 3)
- TAF3 (TATA-box binding protein associated factor 3)
- IRAK1 (interleukin 1 receptor associated kinase 1)
- NFKBID (NFKB inhibitor delta)
- MSX2 (msh homeobox 2)
- SFRP5 (secreted frizzled related protein 5)
- KEAP1 (kelch like ECH associated protein 1)
- BTRC (beta-transducin repeat containing E3 ubiquitin protein ligase)
- TRAF3 (TNF receptor associated factor 3)
- NLRC5 (NLR family CARD domain containing 5)
- TRIM37 (tripartite motif containing 37)
- RWDD3 (RWD domain containing 3)
- CDKN2A (cyclin dependent kinase inhibitor 2A)
- CAT (catalase)
- PIM1 (Pim-1 proto-oncogene, serine/threonine kinase)
- EGLN1 (egl-9 family hypoxia inducible factor 1)
- ARRB2 (arrestin beta 2)
- FZD6 (frizzled class receptor 6)
- PTGIS (prostaglandin I2 synthase)
- ZNF675 (zinc finger protein 675)
- PARP10 (poly(ADP-ribose) polymerase family member 10)
- PIAS4 (protein inhibitor of activated STAT 4)
- ACOD1 (aconitate decarboxylase 1)

Link: http://amigo.geneontology.org/amigo/term/GO:0043433
